Organism: Rattus norvegicus
Source: Rat Genome Database disease ontology annotations
Evidence codes: ISO sequence orthology

Genes annotated directly (2):
- Foxe3 (forkhead box E3): ISO PMID:16826526
- Pitx3 (paired-like homeodomain 3): ISO PMID:11247667; ISO PMID:25347445

Further genes annotated to more specific terms (1):
- Ptch1 (patched 1)

Disease: Aphakia
Absence of crystalline lens totally or partially from field of vision, from any cause except after cataract extraction. Aphakia is mainly congenital or as result of LENS DISLOCATION AND SUBLUXATION.
Identifier: DOID:9008804
Synonyms: Aphakias
Parent terms: is a lens disease
Child terms with annotated genes: anterior segment dysgenesis 2 (2)
